TAS2R8 (Homo sapiens): relations recorded in curated interaction databases

TAS2R8 interacts with FAM234A (BioGRID) [PMID 33961781]; NEIL1 (BioGRID) [PMID 33961781]; NHERF4 (IntAct/BioGRID) [PMID 32296183]; SERPINB8 (IntAct/BioGRID) [PMID 28514442].